Organism: Homo sapiens
Source: miEAA, NPInter mature

microRNAs (12):
hsa-miR-1276 hsa-miR-1305 hsa-miR-133a-3p hsa-miR-133b hsa-miR-3121-3p hsa-miR-331-3p hsa-miR-342-3p hsa-miR-570-3p hsa-miR-586 hsa-miR-606 hsa-miR-615-3p hsa-miR-633

microRNA set: ATRX
